Cell type: Misc_166, allen brain
Species: Homo sapiens
Database: Human Reference Atlas ASCT+B tables
Located in: cerebral cortex
Organ: allen brain
References: Siletti, Kimberly et al. 2022. "Transcriptomic diversity of cell types across the adult human brain." bioRxiv. https://doi.org/10.1101/2022.10.12.511898; https://doi.org/10.1101/2022.10.12.511898

Gene markers (2):
- C10orf90 (chromosome 10 open reading frame 90)
- RP11-537P24.1
